# spermatogenic failure 24

Organism: Homo sapiens
Source: GenCC gene-disease validity submissions

Genes (1):
- CFAP69 (cilia and flagella associated protein 69): limited (autosomal recessive, Ambry Genetics)

Identifier: MONDO:0054728
